# gamete generation

Organism: Rattus norvegicus
Source: Gene Ontology annotations
Aspect: biological process
Further genes annotated only to more specific terms: 920
Evidence codes: IBA biological aspect of ancestor; IEA electronic annotation; ISO sequence orthology; ISS sequence or structural similarity

The generation and maintenance of gametes in a multicellular organism. A gamete is a haploid reproductive cell.

Genes annotated directly (5):
- Spata22 (spermatogenesis associated 22): acts upstream of or within, ISO | involved in, IEA
- Mcm9 (minichromosome maintenance 9 homologous recombination repair factor): involved in, ISS; ISO
- Ggn (gametogenetin): involved in, IEA; ISO
- Nr6a1 (nuclear receptor subfamily 6, group A, member 1): involved in, ISO
- Ythdf2 (YTH N6-methyladenosine RNA binding protein F2): involved in, IEA; ISO

Genes annotated directly: involved in, IEA (80):
Spin2b, LOC134484443, LOC134484303, LOC134484427, LOC134478819, LOC103694726, LOC134484341, LOC134484260, LOC134486250, LOC134486230, Src, LOC134481333, LOC134484495, LOC134484425, LOC134481110, LOC134481126, LOC134486264, LOC134484297, LOC134486244, Spin4, LOC134484361, LOC134486224, LOC134484250, LOC134486249, LOC134484358,
LOC134478817, LOC134481119, LOC134478838, LOC134481125, LOC134484423, LOC120099686, LOC134484371, LOC134484328, LOC134481111, LOC134486229, Spin2bl1, LOC120097510, LOC134484534, LOC134484287, ENSRNOG00000064787, LOC134484316, LOC134484268, LOC134484298, Spin1, LOC134484471, LOC134486246, LOC134484258, LOC134486262, Spin2a, LOC134484257,
LOC134484376, LOC134484449, LOC134484462, LOC134481117, LOC134484326, LOC134486228, LOC134486259, LOC134486221, LOC108353098, LOC134484366, LOC134478882, LOC134484319, Morc2b, LOC134484325, LOC134484391, LOC134484320, LOC134484306, LOC134484285, LOC134480940, LOC134484396, LOC134484312, LOC134486232, LOC134484299, LOC134486234, Ssty1-ps5,
LOC120100784, LOC134486252, Msh2, LOC134486248, LOC134486240

Genes annotated directly: acts upstream of or within, ISO (13):
Wnt4, Mei1, Ctdnep1, Zfp148, Fancl, Fst, Klf17, Fancd2, Gja10, Smad1, Dmc1, Wnt3, Fancc

Genes annotated directly: involved in, IBA (4):
Ddx3 Ddx3x Ddx3y Ddx4

Identifier: GO:0007276
Parent terms: is a multicellular organismal reproductive process; part of sexual reproduction
Child terms with annotated genes: germ cell development (454); female gamete generation (168); primordial germ cell migration (9); germ cell proliferation (4); male gamete generation (776)
